gga-miR-1457
Gallus gallus, miRDB v6.0

Method: targets predicted by MirTarget, scored from 50 to 100; a score above 80 is most likely real

Predicted targets, score 80 to 90 (69):
- ABL1 (ABL proto-oncogene 1, non-receptor tyrosine kinase)
- ADGRV1 (adhesion G protein-coupled receptor V1)
- ALG5 (ALG5 dolichyl-phosphate beta-glucosyltransferase)
- ANO10 (anoctamin 10)
- ARNTL2 (aryl hydrocarbon receptor nuclear translocator-like 2)
- BUB3 (BUB3, mitotic checkpoint protein)
- CD164 (CD164 molecule)
- CDCP1 (CUB domain containing protein 1)
- CENPO (centromere protein O)
- CEP170B (centrosomal protein 170B)
- CHD7 (chromodomain helicase DNA binding protein 7)
- COG6 (component of oligomeric golgi complex 6)
- CPPED1 (calcineurin like phosphoesterase domain containing 1)
- CRABP1 (cellular retinoic acid binding protein 1)
- CRB2 (crumbs 2, cell polarity complex component)
- CTNNAL1 (catenin alpha like 1)
- DAB1 (DAB1, reelin adaptor protein)
- DBT (dihydrolipoamide branched chain transacylase E2)
- DCAF10 (DDB1 and CUL4 associated factor 10)
- DGKD (diacylglycerol kinase delta)
- DNAJC16 (DnaJ heat shock protein family (Hsp40) member C16)
- DYNLL1 (dynein light chain 1, cytoplasmic-like)
- EEA1 (early endosome antigen 1)
- ELF5 (E74 like ETS transcription factor 5)
- ENTPD3 (ectonucleoside triphosphate diphosphohydrolase 3)
- FAM173A (family with sequence similarity 173 member A)
- FBN2 (fibrillin 2)
- FBXL15 (F-box and leucine rich repeat protein 15)
- FBXO22 (F-box protein 22)
- G2E3 (G2/M-phase specific E3 ubiquitin protein ligase)
- GLRB (glycine receptor beta)
- GPATCH2 (G-patch domain containing 2)
- GPBP1 (GC-rich promoter binding protein 1)
- IGSF3 (immunoglobulin superfamily member 3)
- KCNH5 (potassium voltage-gated channel subfamily H member 5)
- KCNK13 (potassium two pore domain channel subfamily K member 13)
- KRT75L4 (keratin, type II cytoskeletal 75-like 4)
- LOC419333 (formin-like protein 16-like)
- LOC420808 (probable 2-ketogluconate reductase-like)
- MAP3K7 (mitogen-activated protein kinase kinase kinase 7)
- MILR1 (mast cell immunoglobulin like receptor 1)
- MTERF2 (mitochondrial transcription termination factor 2)
- MYOM1 (myomesin 1)
- NDFIP1 (Nedd4 family interacting protein 1)
- NFIA (nuclear factor I A)
- NNT (nicotinamide nucleotide transhydrogenase)
- NR4A2 (nuclear receptor subfamily 4 group A member 2)
- OVALY (ovalbumin-related protein Y (SERPINB14B))
- PCDH8 (protocadherin 8)
- PPM1E (protein phosphatase, Mg2+/Mn2+ dependent 1E)
- PSPC1 (paraspeckle component 1)
- RAB21 (RAB21, member RAS oncogene family)
- RALGPS2 (Ral GEF with PH domain and SH3 binding motif 2)
- RASGEF1B (RasGEF domain family member 1B)
- RBM3 (RNA binding motif (RNP1, RRM) protein 3)
- RWDD4 (RWD domain containing 4)
- SEL1L (SEL1L ERAD E3 ligase adaptor subunit)
- SERPINB12 (serpin family B member 12)
- SGCG (sarcoglycan gamma)
- SLC7A6OS (solute carrier family 7 member 6 opposite strand)
- SMYD3 (SET and MYND domain containing 3)
- SNX2 (sorting nexin 2)
- SNX29 (sorting nexin 29)
- SSBP1 (single stranded DNA binding protein 1)
- SYT4 (synaptotagmin 4)
- TNPO1 (transportin 1)
- UBR1 (ubiquitin protein ligase E3 component n-recognin 1)
- ZBTB41 (zinc finger and BTB domain containing 41)
- ZC3H12B (zinc finger CCCH-type containing 12B)

Predicted targets, score 90 to 100 (25):
NDST4, CA10, FAM114A1, PIM3, RBMS1, LACTB2, UBAP1, SLTM, RBM18, MTPAP, VGLL3, MARCHF7, DAB2, AZIN1, GAB1, SLC35F5, TLN1, CBX3, TPR, ZDHHC17, KLHL8, KCNK9, IRF2BPL, NEO1, ALDH6A1

Transcript models since retired from RefSeq, score 80 or more (73):
XM_015287281, XM_015290932, XM_015287364, XM_015277444, XM_015276772, XM_015287902, XM_015278903, XM_015288398, XM_015289938, XM_015294663, XM_015279053, XM_015277901, XM_015287861, XM_015277230, XM_015287868, XM_015290924, XM_015290176, XM_015287863, XM_015294033, XM_015296536, XM_015277555, XM_015285654, XM_015276506, XM_015289626, XM_421472,
XM_004936519, XM_015287867, XM_015276516, XM_015288465, XM_015290922, XM_015277228, XM_015287860, XM_015276724, XM_015287862, XM_015277554, XM_015290596, XM_015278910, XM_004939433, XM_015279986, XM_015287280, XM_015290931, XM_015290935, XM_015285653, XM_015282976, XM_419832, XM_015290287, XM_015290934, XM_015276224, XM_015294302, XM_015287275,
XM_015282196, XM_015287276, XM_015276517, XM_015292386, XM_015289410, XM_004940521, XM_015290936, XM_015284677, XM_015287278, XM_422176, XM_015287865, XM_015286893, XM_015284681, XM_015290933, XM_015290919, XM_015282171, XM_015288466, XM_015276519, XM_015277231, XM_015287866, XM_015282141, XM_004942982, XM_015291028
